# MXI1 K562 HG19

Organism: Homo sapiens
Source: ChEA3, ENCODE ChIP-seq library
Content: genes bound by the factor in one ENCODE ChIP-seq experiment

Putative targets (1821):
AANAT, AARS2, AARSD1, ABCA11P, ABCA17P, ABCA7, ABCC4, ABCC5, ABCF3, ABHD10, ABHD17A, ABHD3, ABHD4, ABHD5, ABI1, ABRAXAS1, ABRAXAS2, ACAA1, ACBD3, ACBD6, ACLY, ACOT8, ACOX1, ACP2, ACSL3,
ACSM3, ACTB, ACTL6B, ACTL8, ACTN4, ADAM10, ADPGK, ADSS2, AFG1L, AFG2A, AHI1, AHI1-DT, AHSA2P, AIMP2, AIP, AK9, AKR1E2, ALAD, ALDH18A1, ALDH1B1, ALDOA, ALG12, ALG2, ALG5, ALKBH1,
ALKBH2, ALKBH5, ALMS1, AMACR, ANAPC1, ANAPC11, ANAPC16, ANKEF1, ANKMY2, ANKRD13C-DT, ANKRD34A, ANKRD46, ANKRD54, ANKZF1, ANTXR2, ANXA4, ANXA6, AP1B1, AP1M1, AP1S2, AP3M1, APC, API5, APOE, APOL1,
APOO, APPBP2, APTX, AQR, ARAP1, ARCN1, ARF6, ARFGEF2, ARFIP1, ARFIP2, ARHGAP1, ARHGAP11A, ARHGDIB, ARHGEF2, ARL1, ARL16, ARL3, ARL6, ARMC2, ARMC3, ARMC8, ARMC9, ARMCX5-GPRASP2, ARPC5, ARRDC2,
ARSK, ASCC2, ASNSD1, ASPSCR1, ASTE1, ATAD1, ATF5, ATF6, ATG14, ATIC, ATL2, ATL3, ATM, ATP1B3, ATP2B4, ATP5F1B, ATP5F1C, ATP5F1D, ATP5F1E, ATP5PD, ATP6AP2, ATP6V0A1, ATP6V0D1, ATP6V1B2, ATP6V1C1,
ATP6V1F, ATP6V1H, ATP7A, ATRIP, AZIN2, B3GAT3, B4GALNT1, B9D2, BACH2, BAG3, BAGE, BAGE2, BAGE3, BAGE4, BAGE5, BAIAP2L1, BAK1, BATF2, BBS1, BBS5, BCAS2, BCAT2, BCDIN3D, BCKDHB, BCKDK,
BCL9L, BCO2, BCR, BCS1L, BET1, BET1L, BEX4, BFAR, BIRC6, BIVM, BLCAP, BLZF1, BNIP3L, BORCS5, BPNT1, BRD8, BRK1, BRMS1L, BSN-DT, BTF3, BTG1, BTN3A3, BUB3, BUD31, C1QL4,
C2CD5, CAB39, CAMK2A, CAMLG, CAMTA2, CAND1, CAPN1, CARMIL1, CARS1, CASC3, CASS4, CASTOR1, CASTOR3P, CAVIN2, CBR4, CBX4, CC2D1A, CCDC116, CCDC121, CCDC13, CCDC148, CCDC180, CCDC22, CCDC24, CCDC28A,
CCDC28B, CCDC34, CCDC40, CCDC47, CCDC57, CCDC66, CCDC7, CCDC8, CCNC, CCND3, CCNYL1, CCP110, CCPG1, CCT6A, CCT6A2P, CCT6A3P, CCT6B, CD55, CD58, CD80, CD81, CDADC1, CDC25C, CDC26, CDC27,
CDC42, CDC42EP4, CDC42SE1, CDCA3, CDCA5, CDCA8, CDH15, CDK10, CDK11A, CDK11B, CDK5RAP1, CDK5RAP2, CDKN1B, CDKN1C, CDKN2C, CEBPG, CELSR3, CENPE, CENPH, CENPM, CEP131, CEP164, CEP20, CEP68, CEP83,
CEP85, CERT1, CES2, CETN3, CFAP144, CFAP184, CFAP263, CFAP36, CFAP43, CFAP45, CFAP52, CFAP58, CFAP65, CFAP92, CFDP1, CGRRF1, CHAC1, CHAC2, CHAF1B, CHCHD1, CHCHD2, CHMP2B, CHPF, CHPF2, CHRNA5,
CHURC1, CHURC1-FNTB, CIAO2B, CIAPIN1, CILK1, CIMAP1C, CIP2A, CIPC, CISD1, CKLF, CKLF-CMTM1, CLCN5, CLCN7, CLIC2, CLIC3, CLIC4, CLK1, CLK4, CLNS1A, CLPTM1L, CLTA, CLTB, CLUHP3, CMC1, CMTR2,
CNIH1, CNIH4, CNKSR3, CNN2, CNOT6L, CNOT7, COA4, COA5, COA7, COG3, COLGALT1, COMMD1, COMMD3, COMMD3-BMI1, COMMD8, COPB1, COPS2, COPS6, COPZ1, COQ10A, COQ7, COX11, COX16, COX6B1, COX7C,
COX8A, COXFA4L2, CPD, CPLANE2, CPSF1, CPSF4, CR1L, CR2, CRACR2B, CRBN, CREB3L1, CREBZF, CREM, CRLF3, CRLS1, CRTC2, CRY1, CRYZL1, CSKMT, CSNK1D, CSNK1G3, CSRNP2, CTCFL, CTDSP2, CTNNB1,
CTNNBL1, CUEDC2, CUL1, CUTC, CWC25, CYB561A3, CYB561D1, CYB5B, CYB5R5, CYBRD1, CYP39A1, DAP, DCAF10, DCAF5, DCK, DCTN1, DCUN1D4, DCUN1D5, DDA1, DDIT4, DDRGK1, DDX24, DDX39A, DDX47, DDX51,
DDX55, DDX59, DECR2, DENND1B, DENR, DEPDC1B, DEPDC5, DEPDC7, DEPTOR, DGCR2, DGCR6, DHDDS, DHDH, DHODH, DHRS1, DHX35, DHX57, DHX8, DHX9, DIAPH3, DIS3L2, DKKL1, DLL4, DNAAF1, DNAAF11,
DNAH3, DNAH6, DNAH9, DNAI3, DNAJB5, DNAJB6, DNAJC1, DNAJC11, DNAJC12, DNAJC18, DNAJC8, DNAL1, DNALI1, DNASE2, DNM1L, DOLK, DOLPP1, DOP1A, DPCD, DPH3, DPP7, DRAM1, DRC2, DRC3, DRC7,
DRG2, DSCR4, DSTN, DTD1, DTWD1, DTWD2, DTX3L, DTYMK, DUS2, DUSP18, DUSP5, DVL2, DYM, DYNLRB1, DYNLRB2, DYNLT1, E2F4, E2F7, E2F8, EBPL, ECH1, ECI1, ECM1, EDC4, EDF1,
EFCAB6, EFCAB7, EFHB, EFNA4, EHD1, EI24, EID1, EID2B, EIF2S3, EIF3D, EIF3H, EIF3K, EIF3M, EIF4A3, EIF4EBP3, EIF4G1, ELOC, ELOVL3, EMC2, EMC3, EMC4, ENGASE, ENOX2, ENTPD3-AS1, ENTPD6,
ENTPD7, ENTREP3, ENY2, EPG5, ERBB2, ERBIN, ERCC3, ERCC4, ERCC6L, ERI1, ERI3, ERICH1, ERICH6, ERLIN2, ERO1B, ERV3-1, ESCO2, ESD, EXD2, EXD3, EXOC2, EXOC6B, EXOC7, EXOSC3, EXTL2,
EYA3, FABP5P3, FADD, FAF2, FAM124B, FAM131A, FAM13A, FAM32A, FAM76A, FAM86DP, FAM86EP, FAM86FP, FAM86HP, FANCB, FANCD2, FANCF, FARSB, FASN, FASTKD3, FASTKD5, FBF1, FBXL13, FBXL15, FBXL5, FBXO22,
FBXO24, FBXO28, FBXO32, FBXO4, FBXO6, FBXW2, FBXW5, FBXW9, FCF1, FCHO2, FCSK, FDPS, FDX1, FECH, FEM1B, FEN1, FERMT3, FGF14-IT1, FHIP1B, FIBCD1, FIG4, FNTA, FOSB, FOXA3, FOXJ1,
FOXRED1, FOXRED2, FPGT, FPGT-TNNI3K, FRMD8, FRS2, FSIP1, FTH1, FUBP3, FUT4, FXYD4, FYCO1, G0S2, G3BP2, GABARAPL1, GABRE, GADD45B, GAK, GAL, GALE, GALNT12, GALT, GAN, GANAB, GATA1,
GATAD1, GATC, GBF1, GCC1, GCDH, GCHFR, GCSH, GDAP2, GDE1, GDF15, GEMIN8, GEMIN8P4, GET1, GFI1B, GFOD2, GGA2, GGCT, GINS4, GJC1, GK5, GLA, GLCCI1, GLRX3, GMDS, GMPR2,
GNPDA1, GNPTG, GNRHR2, GOLGA1, GOLGA5, GOPC, GORAB, GORASP1, GOT1, GOT2, GPAA1, GPAM, GPATCH8, GPD1L, GPKOW, GPN3, GPR63, GPS1, GPX8, GRB2, GRN, GRPEL2, GRSF1, GSR, GSTCD,
GSTK1, GSTM4, GSTZ1, GTF2A2, GTF2B, GTF2H1, GTF3C5, GTF3C6, GUF1, GUSB, GXYLT1, GYG1, H1-2, H1-3, H1-4, H2AC16, H3C12, H4C11, HADHA, HADHB, HARBI1, HARS1, HAUS1, HCCS, HCFC1,
HCFC1R1, HEATR1, HEATR5B, HECTD3, HERPUD2, HES1, HEXA, HEY2, HGS, HIBADH, HIF1A, HINFP, HINT1, HIP1, HIPK1, HM13, HMBOX1, HMGB3, HMGCL, HNRNPK, HNRNPU, HNRNPUL1, HOXB9, HPD, HPS1,
HS3ST3A1, HSD17B10, HSD3B7, HSF2, HSP90B1, HSPA13, HUS1, HYAL3, HYCC1, IBA57, ICA1, IER2, IER3, IER5L, IFI27L1, IFI35, IFT20, IFT22, IFT38, IFT57, IFT80, IKBIP, IKZF3, IKZF5, IL13RA2,
IMPA1, IMPACT, ING3, INO80B, INO80B-WBP1, INTS10, INTS12, INTU, IP6K2, IQCC, IQCE, IRAG1-AS1, IRAK1, IRF3, IRF7, IRS2, ISOC2, ITGB1BP1, ITPR1, ITPR3, ITPRIPL2, JADE1, JAM3, JMJD8, JOSD2,
JPX, JUN, JUNB, KATNB1, KBTBD3, KBTBD6, KCNN3, KCNN4, KCTD13, KCTD20, KCTD21, KDELR2, KDM4C, KDM5C, KHDC4, KIAA0319, KIDINS220, KIF11, KIF18A, KIF21A, KIF21B, KIF2C, KIF6, KLHL11, KLHL17,
KLHL24, KLHL32, KLLN, KPNA5, KRABD4, KRABD5, KRT8, KRTCAP2, LACTB, LAMP1, LANCL2, LAP3, LAS1L, LCMT1, LDLR, LEMD2, LEMD3, LEPROTL1, LGALS12, LHFPL5, LIG1, LINC00221, LINC00467, LINC00471, LINC01530,
LIX1L, LLPH, LMO4, LMTK2, LOH12CR2, LRBA, LRGUK, LRIG2, LRP11, LRPAP1, LRRC70, LRRC8E, LRRIQ3, LRWD1, LSM10, LSM7, LZTFL1, MAD1L1, MAF1, MAGEA12, MAGOH, MAGOHB, MAN1A2, MAN1B1, MAN2B2,
MAP1LC3B, MAP2K7, MAP3K1, MAP3K20, MAP3K8, MAP4K5, MAPK14, MAPK8IP3, MAPKAPK5, MARCHF3, MARCKSL1, MATCAP2, MAU2, MBD2, MBTD1, MBTPS1, MBTPS2, MCM10, MCM3, MCOLN1, MCPH1, MDP1, ME1, MECR, MED17,
MED21, MED23, MED27, MED4, MED8, MED9, MELTF, MESD, METAP1, METAP1D, METTL15, METTL18, METTL25B, METTL2A, METTL2B, METTL3, MFSD1, MFSD11, MIB2, MICAL1, MICALL1, MICU1, MIEF1, MIGA1, MIPEP,
MIR1281, MIR1908, MIR223, MIR3178, MIR3615, MIR3652, MIR3684, MIR3928, MIR4442, MIR4690, MIR4738, MIR636, MIR639, MIR658, MIR762, MKNK2, MLH1, MLLT11, MLX, MLXIP, MLXIPL, MMP15, MMS22L, MNAT1, MNS1,
MNX1, MOCOS, MOGS, MOK, MORN5, MPG, MPP1, MRFAP1L1, MRM3, MRPL19, MRPL36, MRPL37, MRPL44, MRPL45P2, MRPL55, MRPL57, MRPL58, MRPL9, MRPS12, MRPS14, MRPS2, MRPS24, MRPS26, MRPS35, MRPS6,
MRTFA, MSH2, MT2A, MTCH2, MTERF1, MTFR1L, MTHFSD, MTMR6, MTRF1, MUL1, MUTYH, MVP, MXI1, MYB, MYBL2, MYCBP, MYH9, MYL12A, NAA20, NAA35, NAA38, NAA80, NADK2, NAE1, NAGPA,
NANP, NAPA, NAPB, NARS2, NBAS, NCAPD2, NCEH1, NCOA3, NCOA7, NDFIP1, NDST2, NDUFA12, NDUFA13, NDUFA6, NDUFA7, NDUFA9, NDUFAF1, NDUFB10, NDUFB3, NDUFC1, NDUFV2, NEIL3, NEK11, NEK7, NEK9,
NELFA, NET1, NEURL2, NEURL3, NF1, NF2, NFAT5, NFATC2IP, NFE2L1, NFIA, NFYB, NHERF1, NIBAN1, NICN1, NKAP, NKAPP1, NMI, NMRAL2P, NMT1, NOC3L, NOL6, NOP10, NPHP1, NPHP3-AS1, NPHP4,
NPRL2, NPRL3, NQO1, NR2C1, NRAS, NRBF2, NSG2, NSL1, NSMCE3, NSUN3, NSUN5, NTAQ1, NUDT16L1, NUDT22, NUDT8, NUFIP1, NUMA1, NUP107, NUP133, NUP160, NUP188, NUP62, NUP88, OBI1, OCA2,
OGDHL, OIP5, ORAI1, ORAI3, ORMDL3, OS9, OSBPL3, OSBPL7, OSBPL8, OSGEP, OSTM1, OTUD3, OTUD6B, OTUD7B, OTULIN, OVCA2, OXCT1, P2RY1, P4HA2, PABIR2, PACC1, PACRGL, PAF1, PAIP2, PAK2,
PAN2, PARL, PARN, PARP14, PAXBP1-AS1, PBK, PBX4, PCBP1-AS1, PCGF3, PCGF5, PCIF1, PCM1, PCNA, PCSK9, PDCD11, PDCD7, PDHA1, PDHX, PDIA4, PDIA5, PDIA6, PDS5A, PDS5B, PDZD11, PDZD9,
PEAK1, PEBP1, PELI1, PEMT, PES1, PEX10, PEX14, PEX16, PEX5, PFAS, PFDN4, PFDN5, PGBD4, PGM2, PHACTR4, PHAX, PHC3, PHETA1, PHF13, PHF21A, PHTF1, PI4K2B, PIDD1, PIERCE2, PIGC,
PIGG, PIGL, PIGN, PIGP, PIGQ, PIGY, PIH1D1, PIH1D2, PIK3R4, PIP4K2C, PIP5K1A, PITPNA, PIWIL4, PKN3, PLA2G15, PLBD2, PLEKHA8, PLOD1, PLPBP, PMAIP1, PML, PNRC1, POC1A, POFUT1, POGLUT2,
POGLUT3, POGZ, POLA1, POLD2, POLD3, POLD4, POLL, POLQ, POLR1F, POLR2B, POLR2C, POLR3E, POM121, POM121C, POMP, POMT2, POP4, POP5, POP7, PORCN, POU4F1, PPA1, PPAT, PPCDC, PPCS,
PPHLN1, PPIB, PPIH, PPM1K, PPP1R14A, PPP1R35, PPP1R42, PPP1R8, PPP2R1B, PPP2R3C, PPP6C, PRDM1, PRDX3, PRECSIT, PRELID3A, PRKAB1, PRKAR2A, PRKN, PRKRIP1, PRMT1, PRMT5, PRMT7, PRPF3, PRPF4, PRPS2,
PRR13, PSD4, PSEN1, PSMA4, PSMA6, PSMB4, PSMB6, PSMB7, PSMC1, PSMC3IP, PSMD10, PSMD12, PSMD3, PSMD4, PSMD6, PSMD7, PTBP2, PTDSS2, PTEN, PTGR2, PTMA, PTPMT1, PTPN9, PTRHD1, PUM3,
PUS1, PUS7L, PVT1, PXK, PXMP4, PYROXD1, QDPR, QRSL1, R3HCC1, RAB10, RAB11A, RAB11FIP1, RAB21, RAB24, RAB27A, RAB29, RAB36, RAB39A, RAB3IL1, RAB40C, RAB4B, RAB4B-EGLN2, RAB5C, RAB6A, RAB7A,
RABGGTA, RABL2A, RAD21L1, RAD51, RAD52, RADIL, RALA, RANBP3, RANBP6, RARS1, RASA2, RASL11B, RB1, RB1CC1, RBM11, RBM12B, RBM26-AS1, RBM45, RBM48, RBMX2, RCHY1, RCOR1, RDH11, RDH13, RDH14,
RECQL, RECQL4, REEP5, RELL2, REPIN1, REPS1, REPS2, RETREG3, RFC1, RFC4, RFT1, RFX2, RFX3, RFXAP, RGL2, RGS2, RGS9, RGS9BP, RHBDD1, RHEBL1, RHOC, RHOT2, RIDA, RIMS3, RMDN3,
RNASEH2A, RNF11, RNF113A, RNF115, RNF121, RNF123, RNF125, RNF126, RNF145, RNF146, RNF149, RNF168, RNF185, RNF19A, RNF207, RNGTT, RNPS1, RNU4ATAC, RP2, RPF2, RPGR, RPGRIP1L, RPL17, RPL26, RPL27,
RPL34, RPL37A, RPL38, RPL7L1, RPLP1, RPP30, RPPH1, RPS16, RPS20, RPS26, RPS27, RPS6KB2, RPUSD2, RRM1, RRN3, RRP36, RRP7BP, RRP8, RRP9, RSPH4A, RSRC2, RTCA, RUNDC1, RWDD1, S100A13,
SACK1D, SAE1, SAMHD1, SAP18, SARNP, SART1, SAT1, SAXO4, SBDS, SBNO2, SC5D, SCAND2P, SCFD2, SCN9A, SCNM1, SDCBP, SDHC, SEC13, SEC16A, SEC22A, SEC23A, SEC24C, SEC61A1, SEC62, SEC63,
SECISBP2, SECISBP2L, SELENOT, SEMA4C, SEPTIN7, SERINC3, SESN2, SETD1B, SETX, SF3A1, SF3A3, SF3B2, SF3B5, SFI1, SFT2D3, SGMS1, SGPL1, SGSM3, SH3BGRL2, SH3BGRL3, SHCBP1, SHKBP1, SHMT1, SIPA1, SIRT3,
SIVA1, SKAP2, SKP2, SLC12A7, SLC15A4, SLC19A1, SLC25A11, SLC25A12, SLC25A20, SLC25A30, SLC25A39, SLC25A46, SLC25A5, SLC25A5-AS1, SLC27A2, SLC29A1, SLC30A5, SLC30A6, SLC33A2, SLC35E2B, SLC36A1, SLC38A7, SLC39A11, SLC45A4, SLC46A1,
SLC5A3, SLC6A6, SLC6A9, SLC75A1, SLC7A6OS, SLC8B1, SLC9B1, SLC9D1, SLIRP, SLU7, SLX4, SMAD4, SMAD5, SMAP1, SMARCA2, SMARCA5, SMC2, SMG8, SMG9, SMIM26, SMPD2, SMYD3, SNAI3, SNF8, SNHG11,
SNHG5, SNORA17A, SNORA24, SNORA6, SNORD31, SNORD49B, SNRPA1, SNRPD2, SNX13, SNX14, SNX29, SNX3, SNX5, SNX9, SOCS1, SOCS2, SOCS3, SOCS4, SOD2, SPAG17, SPAG7, SPATA6, SPATA7, SPC24, SPCS1,
SPG21, SPI1, SPIN2B, SPN, SPPL2B, SPRYD4, SPTLC1, SPTSSA, SREK1, SRF, SRFBP1, SRGN, SRP19, SRP72, SRPK1, SRRD, SRRM1, SRRM3, SRSF5, SS18L2, SSBP1, SSBP2, SSR1, SSR2, ST6GALNAC4,
STAG3L4, STAT1, STAT2, STK36, STOM, STRADA, STRAP, STX6, STXBP2, STXBP3, STXBP4, SUMF1, SUPT5H, SVOP, SYAP1, SYNGR2, SYNJ2, SYP, SYPL1, TAB1, TAF13, TAF1B, TAF1C, TASP1, TATDN3,
TAX1BP3, TBC1D10A, TBC1D9B, TBCA, TBCD, TBCE, TBX1, TCIRG1, TCTA, TCTN2, TEFM, TEKT1, TERC, TESMIN, TET1, TEX10, TEX9, TFB1M, TGOLN2, THADA, THAP1, THAP4, THAP6, THAP7, THAP8,
THNSL1, THOC1, THOC2, THSD1P1, THUMPD3, TIMELESS, TIMM44, TIMMDC1, TIMP1, TINF2, TIPARP, TJAP1, TJP1, TK1, TLR5, TM7SF2, TMED10, TMEM101, TMEM106B, TMEM107, TMEM115, TMEM116, TMEM129, TMEM145, TMEM14A,
TMEM14C, TMEM158, TMEM161B, TMEM170A, TMEM175, TMEM177, TMEM184C, TMEM203, TMEM208, TMEM217, TMEM231, TMEM232, TMEM33, TMEM37, TMEM39A, TMEM41A, TMEM50B, TMEM53, TMEM60, TMEM67, TMF1, TMOD3, TMX2, TMX2-CTNND1, TNFAIP1,
TNFRSF21, TNFRSF8, TNFSF9, TOMM34, TOMM40L, TOR1AIP2, TOR1B, TOR3A, TP53, TP53INP1, TPCN1, TPCN2, TPD52L1, TPPP3, TPRKB, TRA2A, TRAF6, TRAIP, TRAK2, TRAPPC11, TRAPPC4, TRIB1, TRIM11, TRIM14, TRIM37,
TRIM59, TRIP4, TRIP6, TRMT1, TRMT13, TRMT6, TRNP1, TRPM7, TRPT1, TRUB1, TSC1, TSC22D4, TSG101, TSNAX, TSNAX-DISC1, TSPAN31, TSR2, TTC14, TTC17, TTC21A, TTC29, TTC31, TTLL1, TTLL13, TTLL5,
TUBA1A, TUBE1, TUBGCP3, TUBGCP5, TULP3, TUT1, TXLNG, TXNDC2, TXNL1, UBA2, UBA52, UBA6-DT, UBALD1, UBASH3A, UBB, UBE2D2, UBE2D4, UBE2E2, UBE2F, UBE2F-SCLY, UBE2G2, UBE2L6, UBE2N, UBE2T, UBE2V1,
UBE2V2, UBE3D, UBE4B, UBL3, UBOX5, UBQLN1, UBXN2B, UBXN7, UCHL3, UCK1, UFM1, UGCG, UGDH, UGGT2, UGP2, UHRF1, UHRF2, UNC13B, UNC45A, UPF3B, UQCR11, UQCRC1, UQCRFS1, UQCRH, UQCRQ,
URGCP, USF1, USP10, USP19, USP21, USP24, USP33, USP34, USP39, USP45, UTP15, UTP25, VCPKMT, VDAC3, VIM, VPS11, VPS13A, VPS13B, VPS18, VPS28, VPS33A, VPS33B, VPS37A, VPS37B, VPS4A,
VPS50, VTRNA1-2, VTRNA2-1, VWA1, VWA5A, WASHC2A, WASHC2C, WASHC4, WDFY1, WDHD1, WDPCP, WDR19, WDR24, WDR25, WDR27, WDR31, WDR33, WDR41, WDR55, WDR73, WDR76, WDR82, WDR97, WRAP73, WT1-AS,
XPNPEP3, XRCC3, XRCC6, XRN1, XRN2, XTBD1, YAE1, YIF1A, YIPF1, YIPF2, YIPF4, YKT6, YOD1, YTHDC1, YWHAZ, YY1, ZBBX, ZBTB26, ZBTB48, ZC3H7B, ZC4H2, ZCCHC7, ZCRB1, ZDHHC12, ZDHHC16,
ZER1, ZFAND1, ZFAND2A, ZFP69B, ZFYVE27, ZKSCAN1, ZKSCAN3, ZKSCAN8, ZMYND10, ZNF143, ZNF169, ZNF174, ZNF18, ZNF180, ZNF182, ZNF184, ZNF205, ZNF224, ZNF227, ZNF277, ZNF280D, ZNF286B, ZNF30, ZNF300, ZNF317,
ZNF324B, ZNF33B, ZNF341, ZNF343, ZNF37A, ZNF37BP, ZNF394, ZNF396, ZNF417, ZNF420, ZNF43, ZNF438, ZNF441, ZNF449, ZNF451, ZNF460, ZNF474, ZNF501, ZNF510, ZNF525, ZNF543, ZNF551, ZNF552, ZNF555, ZNF559-ZNF177,
ZNF569, ZNF580, ZNF582, ZNF585B, ZNF586, ZNF587, ZNF589, ZNF600, ZNF611, ZNF616, ZNF627, ZNF638, ZNF649, ZNF669, ZNF670, ZNF670-ZNF695, ZNF689, ZNF695, ZNF696, ZNF70, ZNF714, ZNF749, ZNF761, ZNF765, ZNF77,
ZNF774, ZNF776, ZNF791, ZNF799, ZNF800, ZNF81, ZNF823, ZNF830, ZNF841, ZNF844, ZNF846, ZNF92, ZNG1C, ZNG1E, ZNHIT6, ZP3, ZRSR2, ZSCAN12, ZSCAN20, ZSCAN9, ZW10
